Gene set: adaptive immune response
Species: Homo sapiens
Database: Harmonizome dataset GO Biological Process Annotations 2015
Description: An immune response based on directed amplification of specific receptors for antigen produced through a somatic diversification process, and allowing for enhanced response to subsequent exposures to the same antigen (immunological memory). (Gene Ontology, GO_0002250)
Link: http://amigo.geneontology.org/amigo/term/GO:0002250
Set type: biological process

Genes (86):
IL18, BTN3A2, CADM1, ZP3, IFNW1, FCER1G, CTSS, BTK, CD27, BCL10, JAM3, SLA2, TLR4, EXO1, TLR8, RAG1, EBI3, IFNA17, MEF2C, GATA3, EMP2, HLA-DQB1, FOXP3, IFNG, BTN3A3,
CXCL13, MICB, MSH2, IFNA4, IFNA16, IL18BP, HSPD1, IFNA7, PIK3CG, IFNE, RAET1E, MYO1G, PIK3CD, ZAP70, IFNA21, FAS, NEDD4, TNFRSF11A, CTSC, CRTAM, CD46, CTSH, KLHL6, IL12B, HLA-E,
IFNK, IL4, TRAF6, NFKB2, JAG1, MICA, TEC, BCL6, TNFRSF21, BMX, IFNB1, IFNA10, DLG1, RIPK2, IFNA8, IFNA6, JCHAIN, BCL3, TLR6, SYK, PRKCD, ITK, IFNA14, IRF7, SLC11A1,
TGFB1, IFNA5, CTSL, LYST, CD8A, TXK, ADAM17, CD55, GNL1, UNC13D, CD74
